# congenital myopathy 2C

Organism: Homo sapiens
Source: Rat Genome Database disease ontology annotations
Evidence codes: IAGP association of genotype and phenotype

A congenital myopathy that is characterized by severe congenital weakness usually resulting in death from respiratory failure in the first year or so of life and that has material basis in heterozygous mutation in the ACTA1 gene on chromosome 1q42. Heterozygous mutation in the ACTA1 gene can also cause autosomal dominant typical congenital myopathy-2A (CMYP2A). Biallelic mutation in the ACTA1 gene causes autosomal recessive severe infantile congenital myopathy-2B (CMYP2B).

Genes annotated directly (1):
- ACTA1 (actin alpha 1, skeletal muscle): IAGP from ClinVar; IAGP from OMIM; IAGP from ClinVar PMID:10508519; 5 more

Identifier: DOID:0081340
Synonyms: autosomal dominant severe infantile congenital myopathy 2C; CMYO2C; CMYP2C
Parent terms: is a autosomal dominant disease; is a congenital myopathy
